Organism: Homo sapiens
Source: Human Phenotype Ontology gene annotations

Genes with this phenotype in their diseases (13):
- CDH1 (cadherin 1): Cleft lip/palate (ORPHA:199306, very frequent)
- RIC1 (RIC1 partner of RAB6A GEF complex): Cleft lip/palate (ORPHA:199306, very frequent)
- BMP4 (bone morphogenetic protein 4): Cleft lip/palate (ORPHA:199306, very frequent)
- NECTIN1 (nectin cell adhesion molecule 1): Cleft lip/palate (ORPHA:199306, very frequent)
- PDGFRA (platelet derived growth factor receptor alpha): Cleft lip/palate (ORPHA:199306, very frequent)
- ARHGEF38 (Rho guanine nucleotide exchange factor 38): Cleft lip/palate (ORPHA:199306, very frequent)
- IRF6 (interferon regulatory factor 6): Cleft lip/palate (ORPHA:199306, very frequent)
- DLX4 (distal-less homeobox 4): Cleft lip/palate (ORPHA:199306, very frequent)
- TP63 (tumor protein p63): Cleft lip/palate (ORPHA:199306, very frequent)
- ARHGAP29 (Rho GTPase activating protein 29): Cleft lip/palate (ORPHA:199306, very frequent)
- MSX1 (msh homeobox 1): Cleft lip/palate (ORPHA:199306, very frequent)
- COBLL1 (cordon-bleu WH2 repeat protein like 1): Cleft lip/palate (ORPHA:199306, very frequent)
- DLG1 (discs large MAGUK scaffold protein 1): Cleft lip/palate (ORPHA:199306, very frequent)

Further genes annotated to more specific terms (238):
ABCA5, ACP5, ADAMTS3, ADAMTSL1, ADNP, AMER1, AMMECR1, ANAPC1, ANKH, ANTXR1, APC, APC2, ARID1A, ARID1B, ARID2, ARSB, ATP6V0A2, ATP6V1B2, BCL11B, BCOR, BRD4, C2CD3, CA2, CAMK2B, CBFB,
CCBE1, CCDC8, CDH11, CEP120, CHD6, CHD7, CHST3, CILK1, CLCN7, CPLX1, CREBBP, CRTAP, CTBP1, CTNNB1, CTSK, CUL7, CYP27B1, CYP2R1, DHCR7, DMP1, DNA2, DNAJC21, DPF2, DPH1, DPYD,
DSP, DVL1, DYNC2LI1, EDA, EDA2R, EDARADD, EDNRA, EFL1, EHMT1, ELMO2, ENPP1, EP300, ERCC1, ERCC4, ERCC6, ERCC8, EVC, EVC2, FAM111A, FAM20A, FAM20C, FAT4, FBXO22, FGD1, FGF3,
FGFR1, FGFR2, FLNA, FLNB, FOSL2, GDF5, GHR, GINS3, GJA1, GLI1, GLI3, GNAS, GNB2, GREM2, GRHL2, GTF2H5, HDAC4, HDAC8, HOXD13, IDS, IFIH1, IGF1, IKBKG, IL11RA, IL6ST,
INSR, INTU, ITPR3, JUP, KAT6B, KCNH1, KCNJ2, KCNJ5, KCTD1, KDF1, KDM6A, KIF7, KMT2C, KMT2D, KRT16, KRT17, KRT6A, KRT6B, LAMA3, LEF1, LEMD2, LETM1, LMNA, LONP1, LRP6,
MAP3K7, MAU2, MED16, MIA3, MID1, MKS1, MMP2, MYSM1, NAA10, NDUFB11, NEK1, NELFA, NFIX, NIPBL, NPHS1, NSD1, NSD2, OBSL1, OCRL, OSTM1, P4HB, PAPPA2, PAX9, PDE4D, PDGFRB,
PIGA, PIGF, PIGG, PIGL, PIK3CA, PIK3R1, POLR3A, POLR3B, PORCN, PRKACA, PRKACB, PRKAR1A, PTCH1, PTH1R, PTHLH, PUS7, RAB23, RAD21, RAI1, RECQL, RECQL4, RHOA, RNU5B-1, ROR2, RPS6KA3,
RUNX2, SATB1, SBDS, SEC23A, SEC24D, SEMA3E, SETBP1, SFRP4, SH3BP2, SH3PXD2B, SLC13A5, SLC1A2, SLC29A3, SLC37A4, SLC39A13, SMARCA4, SMARCB1, SMARCC2, SMARCD1, SMARCE1, SMC1A, SMC3, SMCHD1, SNX10, SNX14,
SOX11, SOX4, SP7, SPECC1L, SRCAP, STAT3, STX16, SUMO1, SUOX, SUPT7L, TBC1D24, TCF4, TCIRG1, TEKT3, TFAP2B, TGFA, TGFB1, THRA, TM2D3, TNFRSF11A, TNFSF11, TONSL, TRIO, TRIP11, TRPS1,
TWIST2, UBR1, VARS1, VDR, WDR26, WNT10A, WNT10B, WNT5A, ZBTB7A, ZEB2, ZFX, ZMPSTE24, ZSWIM6

Phenotype: Abnormality of dental eruption
An abnormality of tooth eruption.
Identifier: HP:0006292
Synonyms: Abnormal dental eruption; Abnormality of tooth eruption
Parent terms: is a Abnormal dental physiology
Child terms with annotated genes: Delayed eruption of teeth (184); Eruption failure (19); Advanced eruption of teeth (49); Persistence of primary teeth (30); Ectopic tooth eruption (2)
